Organism: Drosophila melanogaster
Source: FlyBase gene groups

Members (3):
- CG33177 (uncharacterized protein)
- Mgstl
- CG33178 (uncharacterized protein)

Gene group: Microsomal glutathione s-transferases (GST-MC)
Identifier: FBgg0001233
Parent terms: subgroup of Glutathione s-transferases (GST)
